Organism: Arabidopsis thaliana
Source: Plant Cistrome DAP-seq (O'Malley et al. 2016)
Assay: DAP-seq on PCR-amplified, unmethylated leaf genomic DNA
Peaks: 6288
Target rule: peak summit from 1,000 bp upstream to 200 bp downstream of the gene start

Genes with a peak near their start (2285):
2-Cys Prx B, 3xHMG-box1, AAE14, AAE17, AAE18, AAE7, AAK6, AAP3, ABCB12, ABCB2, ABCB28, ABCB29, ABCB3, ABCG12, ABCG25, ABCG31, ABCG32, ABCG34, ABCG37, ABCG43, ABCI11, ABCI21, ABF4, ABI5, ABO5,
ABR1, ACBP3, ACD11, ACD2, ACI1, ACR11, ADR1-L2, ADS1, ADT2, AE7, AFH14, AGD6, AGD7, AGL23, AGL26, AGL30, AGL39, AGL43, AGL62, AGL75, AGL93, AGO1, AGP16, AGP20, AGP23,
AGT2, AGY1, AIL7, AIP2, AK-LYS1, AKR2, AKR4C11, AlaAT1, ALDH10A9, ALDH3I1, ALKBH2, ALMT9, AMP1, AMT1;1, AMT1;3, AOX1A, AP1, APC8, APG10, APK2A, APL4, APPR6, APS3, AR401, AR781,
ARA4, ARF6, ARFD1A, ARI9, ARIA, ARL1, ARP5, ARP6, ARPC3, ARR6, ASA2, ASHR2, ASN3, ASP1, AT-HSFA5, AT-IE, At17.1, AT1G01180, AT1G01350, AT1G01570, AT1G01810, AT1G01870, AT1G01910, AT1G01920, AT1G01930,
AT1G01940, AT1G02060, AT1G02305, AT1G02330, AT1G02350, AT1G02370, AT1G02890, AT1G02960, AT1G02965, AT1G03150, AT1G03280, AT1G03540, AT1G03687, AT1G03810, AT1G03940, AT1G04290, AT1G04320, AT1G04420, AT1G04425, AT1G04445, AT1G04590, AT1G04945, AT1G05040, AT1G05080, AT1G05675,
AT1G05780, AT1G06030, AT1G06070, AT1G06340, AT1G06475, AT1G06750, AT1G06840, AT1G06880, AT1G06900, AT1G07070, AT1G07476, AT1G07500, AT1G08280, AT1G08390, AT1G08710, AT1G09580, AT1G09820, AT1G10320, AT1G10330, AT1G10390, AT1G10660, AT1G10770, AT1G10880, AT1G10890, AT1G11220,
AT1G11380, AT1G11480, AT1G11540, AT1G11630, AT1G11640, AT1G11660, AT1G11740, AT1G11930, AT1G12030, AT1G12170, AT1G12180, AT1G12500, AT1G12630, AT1G12800, AT1G13350, AT1G13380, AT1G13390, AT1G13610, AT1G13780, AT1G13820, AT1G14060, AT1G14070, AT1G14205, AT1G14345, AT1G14470,
AT1G14686, AT1G14780, AT1G15125, AT1G15165, AT1G15170, AT1G15400, AT1G15530, AT1G15540, AT1G15590, AT1G15710, AT1G15930, AT1G16220, AT1G16290, AT1G16445, AT1G16650, AT1G16740, AT1G17232, AT1G17350, AT1G17520, AT1G17640, AT1G18680, AT1G18830, AT1G19025, AT1G19210, AT1G19230,
AT1G19470, AT1G19680, AT1G19740, AT1G20100, AT1G20110, AT1G20290, AT1G20310, AT1G20410, AT1G20420, AT1G20470, AT1G20515, AT1G20910, AT1G21070, AT1G21327, AT1G21350, AT1G21680, AT1G21770, AT1G21990, AT1G22600, AT1G22890, AT1G23037, AT1G23220, AT1G23390, AT1G23590, AT1G23660,
AT1G23750, AT1G24040, AT1G24050, AT1G24310, AT1G24350, AT1G25275, AT1G25375, AT1G25682, AT1G26100, AT1G26290, AT1G27008, AT1G27050, AT1G27060, AT1G27090, AT1G27135, AT1G27150, AT1G27400, AT1G27420, AT1G27530, AT1G27570, AT1G27590, AT1G27880, AT1G28080, AT1G28140, AT1G28390,
AT1G28500, AT1G28540, AT1G28570, AT1G29250, AT1G29660, AT1G29740, AT1G29760, AT1G29950, AT1G29951, AT1G29952, AT1G30800, AT1G30845, AT1G30880, AT1G30890, AT1G31335, AT1G31410, AT1G31835, AT1G31840, AT1G31870, AT1G32172, AT1G32420, AT1G32520, AT1G32690, AT1G32920, AT1G32980,
AT1G33250, AT1G33330, AT1G33415, AT1G33709, AT1G33840, AT1G34150, AT1G34315, AT1G34580, AT1G34630, AT1G35461, AT1G35500, AT1G35880, AT1G36060, AT1G36070, AT1G36745, AT1G37000, AT1G42430, AT1G42480, AT1G44224, AT1G44770, AT1G44780, AT1G44920, AT1G44960, AT1G45110, AT1G46696,
AT1G47271, AT1G47310, AT1G47380, AT1G47497, AT1G47900, AT1G48200, AT1G48210, AT1G48750, AT1G48870, AT1G49170, AT1G49405, AT1G49650, AT1G49680, AT1G49980, AT1G50040, AT1G50220, AT1G50510, AT1G50630, AT1G50910, AT1G50920, AT1G50970, AT1G51310, AT1G51370, AT1G51580, AT1G51645,
AT1G51650, AT1G51990, AT1G52220, AT1G52320, AT1G52325, AT1G52390, AT1G52750, AT1G52860, AT1G52910, AT1G53080, AT1G53163, AT1G53325, AT1G53330, AT1G53760, AT1G53780, AT1G53785, AT1G54680, AT1G55030, AT1G55090, AT1G55140, AT1G55152, AT1G55205, AT1G55240, AT1G55790, AT1G55880,
AT1G55890, AT1G55930, AT1G56060, AT1G56140, AT1G56180, AT1G57590, AT1G57770, AT1G59710, AT1G59833, AT1G59960, AT1G60380, AT1G60420, AT1G61850, AT1G62422, AT1G62730, AT1G62780, AT1G62790, AT1G62970, AT1G63420, AT1G63810, AT1G63980, AT1G64107, AT1G64120, AT1G64130, AT1G64370,
AT1G64618, AT1G64620, AT1G65020, AT1G65080, AT1G65230, AT1G65240, AT1G65280, AT1G65820, AT1G66130, AT1G66820, AT1G66890, AT1G67470, AT1G67670, AT1G67785, AT1G67792, AT1G67820, AT1G68200, AT1G68300, AT1G68580, AT1G68770, AT1G69070, AT1G69587, AT1G69900, AT1G70420, AT1G70581,
AT1G70949, AT1G70950, AT1G70990, AT1G71140, AT1G71180, AT1G71730, AT1G71740, AT1G71760, AT1G71850, AT1G72110, AT1G72270, AT1G72530, AT1G72790, AT1G72900, AT1G73050, AT1G73110, AT1G73320, AT1G73550, AT1G73560, AT1G73570, AT1G73750, AT1G73875, AT1G73885, AT1G74050, AT1G74060,
AT1G74240, AT1G74330, AT1G74780, AT1G74929, AT1G75000, AT1G75335, AT1G75890, AT1G75980, AT1G76250, AT1G76720, AT1G76920, AT1G77010, AT1G77122, AT1G77370, AT1G77420, AT1G77550, AT1G77570, AT1G77600, AT1G77680, AT1G77885, AT1G78265, AT1G78910, AT1G78990, AT1G79420, AT1G79520,
AT1G79540, AT1G79660, AT1G79915, AT1G80140, AT1G80325, AT1G80720, AT1G80831, AT1G80960, AT2G01010, AT2G01020, AT2G01021, AT2G01023, AT2G01220, AT2G01720, AT2G01810, AT2G02061, AT2G02160, AT2G02400, AT2G02410, AT2G02570, AT2G02835, AT2G03130, AT2G03180, AT2G03250, AT2G03380,
AT2G03822, AT2G04090, AT2G04100, AT2G04230, AT2G04235, AT2G04390, AT2G04540, AT2G04790, AT2G05760, AT2G05765, AT2G06000, AT2G06960, AT2G07180, AT2G07280, AT2G07521, AT2G08986, AT2G10260, AT2G10608, AT2G13422, AT2G13440, AT2G13500, AT2G13950, AT2G14045, AT2G14878, AT2G15327,
AT2G15610, AT2G15695, AT2G16019, AT2G16020, AT2G16230, AT2G16240, AT2G16365, AT2G16510, AT2G16586, AT2G16710, AT2G16790, AT2G16800, AT2G17033, AT2G17350, AT2G17360, AT2G17442, AT2G17705, AT2G17710, AT2G17850, AT2G17860, AT2G18400, AT2G18410, AT2G18900, AT2G19180, AT2G19630,
AT2G19890, AT2G20060, AT2G20400, AT2G20790, AT2G20920, AT2G21130, AT2G21237, AT2G21290, AT2G21690, AT2G21700, AT2G21780, AT2G22060, AT2G23060, AT2G23070, AT2G23100, AT2G23110, AT2G23321, AT2G23540, AT2G23820, AT2G23890, AT2G24060, AT2G24410, AT2G24513, AT2G25560, AT2G25800,
AT2G27480, AT2G28460, AT2G28600, AT2G28920, AT2G28990, AT2G29810, AT2G30220, AT2G30320, AT2G30550, AT2G31018, AT2G31100, AT2G31345, AT2G31410, AT2G31902, AT2G31920, AT2G32170, AT2G32380, AT2G32415, AT2G32600, AT2G32630, AT2G33006, AT2G33010, AT2G33550, AT2G33793, AT2G34530,
AT2G34580, AT2G34585, AT2G34610, AT2G34740, AT2G34910, AT2G34970, AT2G35075, AT2G35410, AT2G35450, AT2G35460, AT2G35540, AT2G35658, AT2G35880, AT2G35900, AT2G36130, AT2G36220, AT2G36295, AT2G36480, AT2G36670, AT2G36770, AT2G36970, AT2G37020, AT2G37362, AT2G37370, AT2G37555,
AT2G37730, AT2G38100, AT2G38330, AT2G39280, AT2G39520, AT2G39630, AT2G39640, AT2G39690, AT2G40050, AT2G40430, AT2G40450, AT2G40640, AT2G40760, AT2G40765, AT2G40820, AT2G41120, AT2G41130, AT2G41160, AT2G41225, AT2G41640, AT2G41750, AT2G41760, AT2G41810, AT2G41905, AT2G42020,
AT2G42660, AT2G42720, AT2G43110, AT2G43137, AT2G43140, AT2G43370, AT2G43760, AT2G43770, AT2G44060, AT2G44130, AT2G44250, AT2G44255, AT2G44310, AT2G44370, AT2G44420, AT2G44660, AT2G44700, AT2G44730, AT2G44735, AT2G44820, AT2G44930, AT2G45161, AT2G45290, AT2G45300, AT2G45315,
AT2G45540, AT2G45620, AT2G45630, AT2G45685, AT2G45920, AT2G46060, AT2G46190, AT2G46220, AT2G46250, AT2G46290, AT2G46300, AT2G46308, AT2G46550, AT2G46780, AT2G46900, AT2G46930, AT2G47200, AT2G47250, AT2G47360, AT2G47370, AT2G47380, AT2G47530, AT2G47844, AT2G47850, AT2G48030,
AT2G48080, AT3G01160, AT3G01170, AT3G01210, AT3G01430, AT3G01472, AT3G01520, AT3G01620, AT3G01630, AT3G01705, AT3G01720, AT3G01740, AT3G01820, AT3G01830, AT3G01850, AT3G01860, AT3G02420, AT3G02430, AT3G02530, AT3G02645, AT3G02650, AT3G02760, AT3G02790, AT3G03000, AT3G03010,
AT3G03020, AT3G03130, AT3G03150, AT3G03160, AT3G03180, AT3G03410, AT3G03420, AT3G03456, AT3G03890, AT3G04270, AT3G04490, AT3G04525, AT3G04650, AT3G04890, AT3G05250, AT3G05540, AT3G05545, AT3G05570, AT3G05620, AT3G05937, AT3G06145, AT3G06160, AT3G06570, AT3G06950, AT3G06962,
AT3G07215, AT3G07250, AT3G07340, AT3G07522, AT3G07620, AT3G07870, AT3G07910, AT3G08530, AT3G08630, AT3G08640, AT3G08880, AT3G09380, AT3G09410, AT3G09430, AT3G09570, AT3G09585, AT3G09630, AT3G09750, AT3G10030, AT3G10526, AT3G10530, AT3G10680, AT3G10750, AT3G10986, AT3G11160,
AT3G11450, AT3G11460, AT3G11640, AT3G12260, AT3G12345, AT3G12390, AT3G12710, AT3G12870, AT3G12880, AT3G13030, AT3G13175, AT3G13223, AT3G13224, AT3G13225, AT3G13335, AT3G13740, AT3G14075, AT3G14172, AT3G14390, AT3G14670, AT3G15055, AT3G15110, AT3G15111, AT3G15200, AT3G15260,
AT3G15351, AT3G15356, AT3G15440, AT3G15780, AT3G16300, AT3G16310, AT3G16990, AT3G17160, AT3G17350, AT3G17410, AT3G17460, AT3G17720, AT3G18190, AT3G18230, AT3G18310, AT3G18410, AT3G18950, AT3G18952, AT3G19360, AT3G19400, AT3G19500, AT3G19508, AT3G19520, AT3G19630, AT3G19940,
AT3G20390, AT3G20460, AT3G20820, AT3G21215, AT3G21290, AT3G21330, AT3G21755, AT3G21781, AT3G21900, AT3G21950, AT3G22670, AT3G22980, AT3G23020, AT3G23750, AT3G23860, AT3G23940, AT3G24030, AT3G24040, AT3G24068, AT3G24070, AT3G24510, AT3G24690, AT3G25060, AT3G25150, AT3G25573,
AT3G25580, AT3G25790, AT3G25805, AT3G26010, AT3G26147, AT3G26580, AT3G26610, AT3G26630, AT3G26700, AT3G26720, AT3G26990, AT3G27120, AT3G27200, AT3G27416, AT3G27420, AT3G28193, AT3G28200, AT3G28810, AT3G28950, AT3G29300, AT3G29305, AT3G29310, AT3G30235, AT3G32180, AT3G32896,
AT3G32905, AT3G32940, AT3G41761, AT3G41762, AT3G41768, AT3G41979, AT3G42148, AT3G42150, AT3G42660, AT3G42786, AT3G43432, AT3G44006, AT3G44070, AT3G44240, AT3G44400, AT3G44704, AT3G44830, AT3G45230, AT3G45310, AT3G45770, AT3G45880, AT3G47030, AT3G47530, AT3G47540, AT3G47836,
AT3G47840, AT3G47890, AT3G48425, AT3G48490, AT3G48600, AT3G48620, AT3G48800, AT3G48810, AT3G48880, AT3G49080, AT3G49100, AT3G49200, AT3G49210, AT3G49490, AT3G49820, AT3G50270, AT3G50790, AT3G51190, AT3G51200, AT3G51210, AT3G51450, AT3G51560, AT3G51570, AT3G51870, AT3G51890,
AT3G52070, AT3G52105, AT3G52470, AT3G52710, AT3G52730, AT3G52765, AT3G52960, AT3G53140, AT3G53270, AT3G53600, AT3G53630, AT3G53890, AT3G54250, AT3G54625, AT3G54630, AT3G55600, AT3G55680, AT3G55690, AT3G55720, AT3G55780, AT3G56120, AT3G56130, AT3G56200, AT3G56740, AT3G56810,
AT3G56830, AT3G56840, AT3G56891, AT3G57210, AT3G57220, AT3G57700, AT3G57790, AT3G57800, AT3G58110, AT3G58140, AT3G58250, AT3G58440, AT3G58450, AT3G58470, AT3G58480, AT3G58600, AT3G58610, AT3G58660, AT3G58676, AT3G58760, AT3G58795, AT3G58980, AT3G59300, AT3G59450, AT3G59630,
AT3G59640, AT3G59830, AT3G59890, AT3G60260, AT3G60270, AT3G60340, AT3G60410, AT3G60480, AT3G60730, AT3G60897, AT3G60960, AT3G61010, AT3G61240, AT3G61560, AT3G61825, AT3G62360, AT3G62370, AT3G62620, AT3G62710, AT3G63020, AT3G63050, AT3G63400, AT4G00342, AT4G00840, AT4G00893,
AT4G00895, AT4G00905, AT4G01040, AT4G01328, AT4G01400, AT4G01410, AT4G01575, AT4G01880, AT4G01883, AT4G02200, AT4G02370, AT4G02725, AT4G02760, AT4G02940, AT4G03150, AT4G03460, AT4G03950, AT4G04760, AT4G05090, AT4G05091, AT4G05170, AT4G06490, AT4G07786, AT4G07820, AT4G07950,
AT4G08867, AT4G08960, AT4G09160, AT4G09630, AT4G09649, AT4G10030, AT4G10730, AT4G10740, AT4G10790, AT4G10800, AT4G10950, AT4G11270, AT4G11450, AT4G11655, AT4G12060, AT4G12240, AT4G12360, AT4G12450, AT4G13010, AT4G13130, AT4G13500, AT4G13590, AT4G13630, AT4G13710, AT4G13720,
AT4G13820, AT4G14120, AT4G14226, AT4G14240, AT4G14820, AT4G15030, AT4G15810, AT4G15820, AT4G15885, AT4G15890, AT4G15953, AT4G16040, AT4G16105, AT4G16215, AT4G16900, AT4G16915, AT4G17453, AT4G17540, AT4G17760, AT4G18205, AT4G18460, AT4G18465, AT4G19130, AT4G19140, AT4G19150,
AT4G19220, AT4G19920, AT4G19940, AT4G20030, AT4G20080, AT4G20095, AT4G20290, AT4G20760, AT4G21065, AT4G21310, AT4G21580, AT4G21770, AT4G21780, AT4G22240, AT4G22460, AT4G22650, AT4G23103, AT4G23330, AT4G23520, AT4G23540, AT4G23895, AT4G23930, AT4G23950, AT4G24090, AT4G24175,
AT4G24231, AT4G24320, AT4G25030, AT4G25170, AT4G25386, AT4G25410, AT4G26310, AT4G26460, AT4G26810, AT4G27270, AT4G27530, AT4G27620, AT4G27875, AT4G28020, AT4G28025, AT4G28200, AT4G28400, AT4G28430, AT4G28670, AT4G28690, AT4G29310, AT4G29410, AT4G29415, AT4G29548, AT4G29550,
AT4G30150, AT4G30250, AT4G30330, AT4G30390, AT4G30630, AT4G31010, AT4G31060, AT4G31170, AT4G31420, AT4G31441, AT4G32110, AT4G32250, AT4G32265, AT4G32510, AT4G33355, AT4G33370, AT4G33467, AT4G34290, AT4G34310, AT4G34320, AT4G34690, AT4G34780, AT4G35150, AT4G35510, AT4G35725,
AT4G35730, AT4G35810, AT4G35850, AT4G36550, AT4G36750, AT4G36808, AT4G37380, AT4G37660, AT4G38030, AT4G38120, AT4G38140, AT4G38670, AT4G38825, AT4G39200, AT4G39240, AT4G39570, AT4G39590, AT4G39700, AT4G39795, AT4G39870, AT5G01445, AT5G01590, AT5G01710, AT5G01712, AT5G01760,
AT5G01780, AT5G01881, AT5G01970, AT5G02450, AT5G02570, AT5G02615, AT5G02815, AT5G02960, AT5G03030, AT5G03090, AT5G03100, AT5G03345, AT5G03350, AT5G03460, AT5G03660, AT5G03870, AT5G03930, AT5G03944, AT5G04000, AT5G04047, AT5G04050, AT5G04160, AT5G04170, AT5G04420, AT5G04440,
AT5G04610, AT5G04710, AT5G04885, AT5G05240, AT5G05370, AT5G05480, AT5G05510, AT5G05520, AT5G05550, AT5G05710, AT5G05800, AT5G06043, AT5G06110, AT5G06120, AT5G06180, AT5G06210, AT5G06220, AT5G06280, AT5G06360, AT5G06670, AT5G07090, AT5G07650, AT5G07890, AT5G08050, AT5G08055,
AT5G08250, AT5G08540, AT5G08720, AT5G08770, AT5G08780, AT5G09380, AT5G09390, AT5G09445, AT5G09540, AT5G09560, AT5G10060, AT5G10340, AT5G10410, AT5G10650, AT5G11230, AT5G11620, AT5G11840, AT5G11850, AT5G12010, AT5G13200, AT5G13620, AT5G13830, AT5G14011, AT5G14540, AT5G14680,
AT5G14720, AT5G14730, AT5G14790, AT5G15060, AT5G15070, AT5G15400, AT5G16235, AT5G16285, AT5G16286, AT5G16860, AT5G17070, AT5G17262, AT5G17560, AT5G17630, AT5G17660, AT5G17670, AT5G18180, AT5G18190, AT5G18200, AT5G18525, AT5G18740, AT5G19030, AT5G19050, AT5G19110, AT5G19300,
AT5G19370, AT5G19680, AT5G19900, AT5G19960, AT5G20050, AT5G20110, AT5G20290, AT5G20370, AT5G20430, AT5G20580, AT5G20660, AT5G20890, AT5G21020, AT5G21960, AT5G22140, AT5G22150, AT5G22190, AT5G22340, AT5G22355, AT5G22620, AT5G22730, AT5G22870, AT5G23250, AT5G23490, AT5G24460,
AT5G24480, AT5G24490, AT5G24500, AT5G24570, AT5G24593, AT5G24690, AT5G25070, AT5G25080, AT5G25440, AT5G25450, AT5G25600, AT5G25754, AT5G25800, AT5G26100, AT5G26262, AT5G26330, AT5G26680, AT5G26840, AT5G27370, AT5G27510, AT5G27650, AT5G27860, AT5G27970, AT5G27980, AT5G27990,
AT5G28090, AT5G28615, AT5G28750, AT5G31412, AT5G32440, AT5G32470, AT5G34869, AT5G35370, AT5G35375, AT5G35380, AT5G35660, AT5G35930, AT5G36280, AT5G36960, AT5G37050, AT5G38197, AT5G38212, AT5G38360, AT5G38370, AT5G38610, AT5G38680, AT5G38980, AT5G39020, AT5G39535, AT5G39560,
AT5G39570, AT5G40645, AT5G40660, AT5G40670, AT5G40720, AT5G40860, AT5G40960, AT5G40970, AT5G41760, AT5G41770, AT5G41940, AT5G41980, AT5G42092, AT5G42220, AT5G42280, AT5G42420, AT5G43245, AT5G43390, AT5G43590, AT5G43720, AT5G43725, AT5G43730, AT5G43870, AT5G43960, AT5G44230,
AT5G44300, AT5G44310, AT5G44450, AT5G44540, AT5G44660, AT5G44760, AT5G44940, AT5G45200, AT5G45510, AT5G45700, AT5G45790, AT5G46020, AT5G46380, AT5G46390, AT5G46730, AT5G46940, AT5G47030, AT5G47090, AT5G47460, AT5G47490, AT5G47860, AT5G47930, AT5G48175, AT5G48240, AT5G48590,
AT5G48710, AT5G49138, AT5G49370, AT5G49430, AT5G49435, AT5G49500, AT5G49560, AT5G50780, AT5G50860, AT5G50880, AT5G50890, AT5G51380, AT5G51420, AT5G51440, AT5G51510, AT5G51530, AT5G51540, AT5G51770, AT5G51900, AT5G52070, AT5G52380, AT5G52950, AT5G52960, AT5G53070, AT5G53100,
AT5G53270, AT5G53592, AT5G53850, AT5G53895, AT5G54030, AT5G54540, AT5G54870, AT5G54970, AT5G55040, AT5G55060, AT5G55100, AT5G55131, AT5G55135, AT5G55580, AT5G55610, AT5G55720, AT5G55855, AT5G55893, AT5G56380, AT5G56400, AT5G56520, AT5G56670, AT5G57035, AT5G57410, AT5G57510,
AT5G57535, AT5G57890, AT5G58110, AT5G58210, AT5G58480, AT5G58610, AT5G58680, AT5G58980, AT5G58990, AT5G59060, AT5G59070, AT5G59770, AT5G59960, AT5G60030, AT5G60260, AT5G60548, AT5G60820, AT5G61180, AT5G61412, AT5G61490, AT5G61495, AT5G61630, AT5G62080, AT5G62200, AT5G62370,
AT5G62650, AT5G62930, AT5G63080, AT5G63085, AT5G63500, AT5G63520, AT5G63690, AT5G63830, AT5G64090, AT5G64130, AT5G64320, AT5G64540, AT5G64541, AT5G64640, AT5G64710, AT5G64730, AT5G65180, AT5G65205, AT5G65207, AT5G65445, AT5G65550, AT5G65560, AT5G65570, AT5G65575, AT5G65620,
AT5G66240, AT5G66260, AT5G66420, AT5G66540, AT5G66710, AT5G66840, AT5G67010, AT5G67020, AT5G67090, AT5G67170, AT5G67220, AT5G67411, AT5G67430, ATA27, ATBET12, AtCDC48C, ATDAD1, ATE1, ATL43, ATL63, ATMDAR2, ATMIN7, ATPC2, ATPQ, ATPUP13,
ATRAD17, ATRER1C1, ATRPAC42, ATS2, AtS40-3, ATSMC2, ATSTE24, ATSUV3, ATTRX4, ATXR2, AUG7, AVA-P4, B73, BARD1, BBX10, BBX16, BCDH BETA1, BGLU19, BGLU46, BGLU47, BGLU7, BIO2, BIOF, BIP3, BLOS1,
BON2, BPA1, BPS2, BRCC36A, BSK1, BTI3, BXL1, bZIP16, BZIP25, c-NAD-MDH1, CAD5, CAK4, CAL, CalS7, CAM8, CAT5, CAX2, CB5-A, CCP1, CCR1, CCR4, CCS, CDC27a, CDC48C, CDKC2,
CDS1, CEN2, CFIM-25, CFM2, CHR40, CHR42, CIB22, CIL, CIPK7, CKA2, CKA3, CKB1, CKX7, CLC-E, CLE10, CLE2, CLE40, CLH1, CLPB3, CLPP6, CLV1, CML23, CNGC10, CNX5, COAD,
COBL2, COL5, COP9, COX10, COX17, CPB, CPK17, CPK18, CPK5, CPSF73-II, cPT1, CRCK3, CRK24, CRK37, CRR6, CRY3, CSLB01, CSLE1, CSR1, CXIP4, CYCB1;3, CYP38, CYP709B2, CYP71A19, CYP71B21,
CYP71B9, CYP79F2, CYP89A2, CYP97B3, DAA1, DAU2, DDB2, DEAR2, DEG15, DEG6, DEL1, DFO, DGD1, DHNAT2, DHS1, DI21, DJ1A, DPE2, DREB2B, DRM2, DRNL, DRS1, DRT102, DYW1, E1 ALPHA,
E2F3, EC1.5, ECR1, EDA10, EDA4, EDA8, EER5, EIF2, EIF3B-2, eIFiso4G2, EIL2, ELM1, ELO3, EMB1923, EMB2219, EMB2369, EMB2421, emb2458, EMB2654, EMB2730, emb2735, emb2737, EMB2769, EMB2771, EMB2816,
EMB93, EMP1, ENO1, ENODL17, ENODL19, ENODL2, ENODL7, EPC1, EPS1, ERF10, ERF11, ERF13, ERF14, ERF3, ERF71, ERF9, ERL2, ERS2, ESE1, EXO70B2, EXO70C1, EXO70D1, EXO70G2, EXO84B, EXPA9,
EYE, FAD5, FADA, FAR6, FAS2, FBA4, FBS4, FD1, FEI1, Fes1C, FH4, FHA2, FHY1, FIP1, FKBP15-2, FLA17, FLOT1, FOLB3, FOLT1, FRI, FRL2, FRO3, FTRA1, FtsHi1, FZR3,
GA3OX4, GalAK, GAMMA CAL1, GAMMA-TIP, GAMT2, GAPCP-2, GATA15, GATA3, GAUT3, GC4, GCH, GCL2, GDI, GEA6, GEM, GH9B1, GIF3, GIK, GIP1, GLCAK, GlcNAc1pUT1, GLDP2, GLIP6, GLR1.4, GLX1,
GLY1, GLYI4, GPAT8, GPDHC1, GRIK2, GS1, GSA1, GSL1, GSTU12, GSTU13, GTE8, GulLO4, HA2, HA5, HAG1, HB-1, HB20, HB26, HBP5, HBT, HD1, HDG3, HDT4, HEB1, HGPT,
HIT1, HIT3, HK5, HKL1, HKL3, HLS1, HMA5, HMGA, HMGB4, HRD, HRS1, HSA32, HSF1, HSFB3, HSFB4, HSP1, HSP93-III, HVA22G, HVA22K, IAA5, IAR4, ICK1, ICK3, ILP1, IM,
IMD1, IMD2, IMD3, IMPL1, IMS1, IPK2a, IPP2, IQD22, IQD5, IREG1, IRX14-L, ISPF, J20, JAZ6, JMJ14, KAT3, KDTA, KRP6, KT5, KUF1, LACS6, LARP6a, LBD11, LCBK2, LCR50,
LDOX, LEA4-5, LEW3, LFR, LHCB4.2, LIN2, LOH1, LON3, LOX1, LPA3, LPPbeta, LRX3, LSF1, LSH5, LSM1B, LSP1, LST8-1, LSU2, LSU3, LTI30, LTP, LWD2, LYK4, MAA3, MAC5A,
MAML-4, MAP1B, MAP1D, MAPKKK18, MAPKKK7, MBD11, MBD4, MCM5, MEE12, MEE32, MEF19, MEF29, MENG, MGP2, MGT4, MIF3, MIR158a, MIR161, MIR162a, MIR172b, MIR773a, MIR848, MIR864, MIRO2, MKK5,
MKS1, MORF1, MORF3, MOS6, MPK17, MRB1, MTK, MTO2, MTR4, MURE, MYB119, MYB122, MYB25, MYB5, MYB64, MYBC1, MYC3, NAC004, NAC015, NAC027, NAC032, NAC070, NAC086, NACA3, NAF1,
NAGS2, NAM, NAP12, NAP7, NBP35, NCED3, NDL1, NDP1, NDPK2, NEK3, NERD, NET3A, NET3C, NF-YA6, NF-YB11, NF-YB12, NF-YC7, NFU2, NHD2, NHL25, NHL3, NHX2, NIC2, NIG, NMD3,
NOF1, NOL, NOXY2, NPX1, NQR, NRAMP1, NRAMP3, NRAMP6, NRPB1, NRPB7, NRPC1, NRPD2A, NRPE7, NSL1, NTL8, NTMC2T5.1, NTRA, NTRB, NUDT21, NUDT9, NUDX1, NUDX25, NUDX26, OCT3, OFP11,
OGG1, OHP, OLEO1, ORA47, ORC2, ORP1A, OSH1, OSM34, OTC, OTP43, P5CS1, PA200, PAB1, PAB2, PAB6, PAB7, PABN1, PAC, PAD2, PAD3, PAKRP1, PAL1, PAL2, PAO1, PAP23,
PAP9, PBD2, PCR1, PDE312, PDE320, PDE327, PDE334, PDS1, PDX2, PEP, PERK14, PERK5, PETE1, PEX13, PEX19-2, PEX5, PFC1, PFD3, PFK5, PFN2, PGM, PGP1, PGSIP6, PHB3, PHB4,
PHB7, Phox4, PHT4;2, PID2, PIF3, PIN1, PIP1;5, PIP5K5, PIRL2, PK1, PKS2, PLA-I{beta]2, PLA2-ALPHA, PLDBETA1, PLDP2, PLIM2c, PLL1, PLP3b, PME2, PME3, PME38, PMSR1, PNC1, PP2-A1, PP2-A15,
PP2-B1, PP2-B11, PP2A-1, PP2CG1, PPR40, PPT2, PQL3, PRA1.B1, PRA1.E, PREP2, PRF1, PRF3, PRF5, PRL1, PRMT10, PRMT3, PRMT4B, PRMT6, PRP39, PRPL11, PRR7, PRX52, PSAD-2, PSAH-1, PSAH2,
PSAO, PSAT, PSAT1, PSBO2, PSBP-2, PSBR, PSF1, PSKR2, PTAC13, PTAC3, PTP1, PUB17, PUB24, PUB9, PUP10, PUP5, PUP6, PUP7, PYL10, PYL13, PYL7, PYRB, QC, QQT1, QRT1,
QUA1, QWRF9, RAB18, RAB1C, RABA1g, RABH1c, RAD23B, RAD23C, RAD51C, RAD54, RAE1, RALFL25, RAP, RAP2.10, RAP2.9, RARE1, RBL7, RBOHB, RDH2, RDM1, RECQL2, RER1, RGLG3, RH1, RHA3A,
RHD1, RHS12, RIBA2, RIE1, RIN1, RIN4, RKD2, RLK, RLK902, RLP34, RLP45, ROD1, RP2, RPA2, RPE, RPN8A, RPSAb, RPT4A, RS2Z32, RS31a, RSR4, RSW10, RSW3, RTFL15, RTM2,
RUS1, SAB, SAD2, SAL1, SAMBA, SAR1, SAR3, SCO1, SCO2, scpl35, scpl40, SCY2, SDH2-2, SDH4, SDH8, SDHAF2, SDN2, SECE1, SEF, SERPIN1, SFC, SFGH, SHW1, SIB1, SIGF,
SIP2, SIRANBP, SIRB, SK13, SK20, SKIP2, SKIP3, SKIP4, SKOR, SKS2, sks5, SLK3, SLOMO, SLP1, SLP2, SMT1, SNF7.1, SNRK2.1, SNRK2.3, SNRK2.4, SOS5, SPDS2, SPL12, SPL2, SPPL4,
SPPL5, SQE2, SQE3, SRC2, SRO2, SSP4, STE1, STH, STL2P, STP11, STRS1, STRS2, STT3A, STY2, SUC9, SULA, SULTR3;1, SUVH3, SUVH6, SUVR4, SYN1, SYNC1, SYNC3, SYP42, TAF11b,
TAF12, TAF4B, TAFII21, TAR1, TAS1A, TAS1C, TAS2, TCH3, TCP8, TCP9, TCTP, TERT, TET12, TET13, TH1, THM1, Tic20-I, Tic20-II, Tic20-V, TIF3B1, TIF3H1, TIL1, TIM, TIM23-1, TIM9,
TIP, TIP2, TLP11, TLP7, TMN1, TMN7, TOC159, TOC64-III, TOM1, TOM20-2, TOM22-V, TOM2B, TOM5, TOPII, TPS11, TRFL7, TRFL8, TRM10, TRM25, TRN2, TRO, TSK, TT5, TTG1, Tudor1,
U11/U12-31K, U2AF35B, UBA1A, UBC27, UBC32, UBC37, UBP17, UBP2, UBP7, UCP3, UDG4, UGE3, UGT71B6, UGT76E11, UGT85A7, UMAMIT1, UMAMIT35, UMAMIT4, UMAMIT43-psi, UMAMIT44, UMAMIT7, UMAMIT9, UTR1, VAMP714, VAT1,
VFB1, VIP3, VIP4, VPS35C, VPS41, VSR7, WEE1, WIP3, WOX1, WOX14, WOX7, WRKY26, WRKY27, WRKY35, WRKY58, WTF1, WUS, XIA, XIC, XIF, XND1, XRN2, XT1, XTH12, XTH13,
XTH24, XXT4, Y14, ZAT7, ZCF125, ZEU1, ZF3, ZFP8, ZIP2, ZIP3

Regulon: ERF8 binding targets
Family: AP2EREBP
Product: ethylene response factor 8
GEO sample: GSM1925110
